Adrenoceptors
Homo sapiens, Harmonizome dataset Reactome Pathways 2014

Link: http://www.reactome.org/PathwayBrowser/#/R-HSA-390696
Set type: pathway

Genes (9):
ADRA1A ADRA1B ADRA1D ADRA2A ADRA2B ADRA2C ADRB1 ADRB2 ADRB3
